Gene set: PMC7550350-41467 2020 18929 MOESM4 ESM.xlsx-A549 AKT1 To Vector sig-Supplementary Data 1 Myr-AKT1-induced Genes In LAD Cells AKT1
Species: Homo sapiens
Database: Enrichr library Rummagene kinases
Study: PMC7550350
Set type: gene sets mined from supplementary tables of open-access papers
Resource: https://rummagene.com/

Genes (1372):
A1CF, ABAT, ABCA4, ABCA8, ABCB4, ABI3BP, ACBD7, ACHE, ACKR3, ACMSD, ACOXL, ACSL4, ACSL5, ACVRL1, ADAM12, ADAM19, ADAM28, ADAMTSL1, ADAMTSL3, ADCY5, ADGRE2, ADGRE5, ADGRF1, ADGRF4, ADGRV1,
ADH1A, ADH1B, ADH1C, ADH4, ADSS1, ADTRP, AFM, AGR2, AGR3, AGT, AGTR1, AICDA, AIF1L, AKAP6, AKR1B10, AKR1B15, AKR7A2, AKR7A3, AKR7L, ALB, ALDOC, ALKAL1, ALOX5, ALOX5AP, ALPG,
ALPI, ALPP, AMN, AMTN, ANGPTL2, ANGPTL4, ANKFN1, ANKRD22, ANKRD24, ANKRD40CL, ANLN, ANO3, ANO9, ANPEP, ANTXRL, ANXA10, ANXA13, ANXA8, ANXA8L1, AOAH, AOX1, APOA1, APOBEC3B, APOBEC3D, APOBEC3F,
APOBEC3G, APOBEC3H, APOE, APOL1, APOL2, APOL3, APOL4, AQP1, AQP4, ARHGAP11A, ARHGAP19, ARHGAP4, ARHGAP6, ARHGDIB, ARHGEF37, ARHGEF39, ARHGEF6, ARL14, ARMCX4, ARRDC3, ARRDC4, ASCL5, ASF1B, ATAD2, ATAD5,
ATOSB, ATP2C2, ATP6V1G2, ATP8B4, AUNIP, AURKA, AURKB, AVIL, AZGP1, B3GALT4, B3GALT5, B3GAT2, B3GNT7, BAAT, BATF2, BCAS1, BCL2L10, BCL2L15, BDKRB2, BIRC5, BLM, BMP1, BPIFA1, BPIFB1, BRCA1,
BRCA2, BRIP1, BRME1, BST2, BTBD19, BTG4, BUB1, BUB1B, C1R, C1S, C4A, C4B, C4BPA, C4B_2, CA9, CABP7, CACNA1I, CACNA2D3, CAGE1, CALCR, CALHM5, CALY, CAMK2N2, CAMK4, CAPN13,
CAPN5, CARD14, CASP1, CATSPERB, CATSPERH, CBR3, CC2D2B, CCBE1, CCDC150, CCDC160, CCDC183, CCDC3, CCDC8, CCDC80, CCL5, CCN4, CCNA2, CCNB1, CCNB2, CCNE2, CCNF, CD14, CD200R1, CD200R1L, CD274,
CD36, CD68, CD70, CD72, CD82, CD84, CDA, CDC20, CDC25A, CDC25C, CDC42BPG, CDC45, CDC6, CDCA2, CDCA3, CDCA5, CDCA7L, CDCA8, CDH15, CDH16, CDH17, CDH5, CDHR2, CDK1, CDKN1A,
CDKN3, CDT1, CDYL2, CEACAM1, CEACAM21, CEACAM5, CEACAM6, CEACAM7, CECR2, CENPA, CENPE, CENPF, CENPH, CENPI, CENPK, CENPM, CENPN, CENPO, CENPP, CENPS, CENPS-CORT, CENPU, CENPW, CEP55, CEP72,
CES1, CES1P1, CES4A, CFAP210, CFAP47, CFAP74, CFB, CFD, CFH, CFHR1, CFHR2, CFI, CFTR, CGB1, CGB2, CGB3, CGB5, CGB7, CGB8, CHAF1A, CHAF1B, CHRD, CHRM3, CHSY3, CHTF18,
CHURC1-FNTB, CIB4, CIDEC, CIP2A, CISH, CIT, CITED4, CKAP2L, CKMT1A, CKMT1B, CKS2, CLCN1, CLCNKA, CLCNKB, CLDN2, CLDN4, CLDN7, CLEC4E, CLIC3, CLIC5, CLSPN, CLSTN2, CLVS2, CMPK2, CNKSR1,
CNR1, CNTD1, COL11A1, COL14A1, COL17A1, COL1A1, COL22A1, COL28A1, COL3A1, COL4A5, COL4A6, COL5A1, COL5A3, COL8A1, CORO1A, CORO2A, CPB1, CPB2, CPE, CPED1, CPM, CPN1, CRABP1, CREB3L1, CRISP3,
CRLF1, CRTAC1, CRYAB, CSF2, CSF3, CTRC, CTSO, CTSS, CXCL12, CXCR4, CYP1A1, CYP26A1, CYP2C18, CYP2C19, CYP2C9, CYP3A5, CYP4F3, CYRIA, DAAM2, DACT1, DAND5, DAPP1, DCHS1, DCST2, DDIAS,
DDIT4L, DEGS2, DEPDC1, DEPDC1B, DEPP1, DGKI, DHDH, DHFR, DHFR2, DHRS9, DIAPH3, DIO2, DKK3, DLEC1, DLG3, DLGAP5, DLK2, DLL4, DMC1, DMGDH, DNA2, DNAH10, DNAH2, DNAH9, DNAJC15,
DNER, DOK5, DOK7, DPP4, DPYS, DRC5, DRC7, DSCC1, DSG4, DSN1, DTL, DUOX2, E2F1, E2F2, E2F7, E2F8, EBF3, ECM1, EDAR, EFCAB10, EFEMP1, EFNB1, EGF, EGLN3, EGR2,
EHF, EIF1AX, EIF1AY, ELANE, ELAPOR1, ELFN1, ELN, EME1, ENAM, ENHO, ENKUR, ENPP3, ENTPD1, EPS8L3, EPSTI1, ERBB3, ERCC6L, ERFE, ERFL, ERICH4, ESCO2, ESPL1, ESPN, ESR2, EVX1,
EXO1, EXOC3L2, F13B, F2, F5, FAM131B, FAM162B, FAM184A, FAM43A, FAM47E, FAM47E-STBD1, FANCA, FANCB, FANCD2, FANCE, FANCG, FANCI, FAXDC2, FBLN2, FBLN7, FBN1, FBXO43, FBXO5, FCGBP, FCGR2A,
FEN1, FER1L6, FGA, FGB, FGD5, FGF14, FGF7, FGG, FHDC1, FIGNL1, FILIP1L, FITM1, FLRT2, FMNL3, FMO5, FMOD, FN1, FNDC11, FNDC4, FNDC5, FNTB, FOLR1, FOXD4, FOXD4L1, FOXD4L3,
FOXD4L4, FOXD4L5, FOXD4L6, FOXM1, FOXS1, FPGT-TNNI3K, FRMD5, FRY, FSIP2, FXYD4, G0S2, GABRA3, GABRR2, GAD1, GADL1, GAL3ST4, GALNT9, GALNTL6, GAS2, GBP1, GBP2, GBP3, GCGR, GCKR, GCOM1,
GDA, GDF7, GINS1, GINS2, GINS3, GINS4, GIPR, GJA3, GJB1, GJB5, GJC2, GLDN, GLRA3, GLT8D2, GLUL, GNG7, GOLGA7B, GPD1, GPER1, GPR132, GPR141, GPR158, GPR19, GPR87, GPRC6A,
GREM1, GREM2, GRHL2, GRHL3, GRID2, GRIN1, GSDMC, GSTA1, GSTA2, GSTA3, GSTA5, GTSE1, H1-3, H1-4, H2AC12, H2AC20, H2AC21, H2AC25, H2AC4, H2AC7, H2AC8, H2AX, H2BC11, H2BC13, H2BC18,
H2BC26, H2BC5, H3C13, H3C14, H3C15, H3C2, H4C1, H4C11, H4C12, H4C13, H4C14, H4C15, H4C16, H4C2, H4C3, H4C4, H4C5, H4C6, H4C8, H4C9, HAO1, HAPLN2, HASPIN, HCK, HCLS1,
HCST, HELLS, HERC3, HEY1, HGF, HK2, HMGA2, HMGB2, HMMR, HNMT, HOXD9, HP, HPCAL4, HPR, HPX, HRCT1, HROB, HSD11B1, HSD11B2, HSH2D, HTR1B, HTR1F, HTR2B, IAPP, IDO1,
IFI27, IFI27L1, IFI27L2, IFI44, IFI44L, IFIH1, IFIT1, IFIT1B, IFIT2, IFIT3, IFITM1, IFITM10, IFITM2, IFITM3, IGFBP3, IGFBP5, IGFBP7, IGFLR1, IGFN1, IL1A, IL1B, IL1R2, IL21R, IL33, IL6,
INCENP, INHBE, INPP5D, INSL3, INSYN1, INSYN2B, IQCN, IQGAP3, IRF6, IRF7, IRF8, ISG15, ITGA11, ITGA7, ITGAX, ITGB3, ITGB6, ITIH2, ITIH5, ITIH6, IYD, JCHAIN, KANK4, KBTBD8, KCNA2,
KCNE3, KCNE4, KCNE5, KCNF1, KCNJ15, KCNJ16, KCNJ3, KCNJ5, KCNK3, KCNK7, KCNU1, KCTD12, KHDRBS3, KIAA2012, KIF11, KIF14, KIF15, KIF18B, KIF20A, KIF20B, KIF22, KIF23, KIF24, KIF26B, KIF2C,
KIF4A, KIF4B, KIFC1, KLF17, KLF8, KLHDC1, KLHDC8A, KLHL10, KLHL30, KLK10, KLKB1, KLRC1, KLRC2, KLRC4, KMO, KNDC1, KNG1, KNL1, KNSTRN, KNTC1, KRT13, KRT17, KRT19, KRT20, KRT6A,
KRT6B, KRT6C, KRTAP4-1, LAMB3, LAMC3, LBH, LBHD2, LBP, LDB3, LDLRAD1, LDLRAD4, LGALS3BP, LGALS4, LGALS9, LGALS9B, LGALS9C, LGI4, LHB, LHX2, LIG1, LIMA1, LIPG, LMNB1, LNX1, LPAR5,
LRP1, LRRC31, LRRC32, LRRC43, LTB, LUM, LY6D, LYNX1, LYNX1-SLURP2, LYZ, MAD2L1, MAF, MAFB, MAGEA1, MAGEA10, MAGEA11, MAGEA12, MAGEA2, MAGEA2B, MAGEA3, MAGEA4, MAGEA6, MAGEA8, MAGEA9, MAGEA9B,
MAJIN, MALRD1, MAP1A, MAP1LC3A, MARCHF10, MARCOL, MASP1, MAT1A, MB, MBOAT4, MCF2, MCIDAS, MCM10, MCM2, MCM3, MCM4, MCM5, MCM6, MCM7, MECOM, MEI1, MEIOB, MELK, MKI67, MMP1,
MMP11, MMP25, MMP28, MMP7, MND1, MNDA, MNS1, MPZL2, MR1, MROH2A, MSC, MSTN, MT1X, MT2A, MTFR2, MTSS1, MUC1, MUC13, MUC19, MUC3A, MUC3B, MX1, MX2, MXD3, MYBL1,
MYBL2, MYBPC1, MYCN, MYO1A, MYO1G, MYO7B, MYOCD, MYZAP, N4BP2L1, NANOS3, NAT8, NAT8B, NAV1, NCAM2, NCAPG, NCAPG2, NCAPH, NDC80, NDNF, NEB, NECAB2, NECTIN4, NEIL3, NEK2, NEK5,
NEURL3, NFATC4, NFE2, NHLH1, NKAIN4, NLRP2, NLRP6, NLRP7, NME8, NME9, NMUR2, NOD2, NOTUM, NOX1, NPNT, NPTXR, NPY4R, NPY4R2, NPY5R, NR1H4, NRCAM, NRGN, NRXN1, NTF4, NTN5,
NTRK3, NUDT1, NUDT10, NUDT11, NUF2, NUGGC, NUP210L, NUTM2A, NUTM2B, NUTM2D, NUTM2E, NUTM2F, NUTM2G, NYNRIN, OAS2, OASL, OGDHL, OIP5, OIT3, OR1N2, OR51E1, OR51E2, OR52H1, ORC1, ORC6,
ORM1, ORM2, OTOGL, P2RX6, P4HA3, PADI1, PAG1, PALM3, PALMD, PAPOLB, PAPPA2, PAPSS2, PAQR4, PARM1, PARP10, PARPBP, PBK, PBLD, PCDH1, PCDH10, PCDH11X, PCDH11Y, PCDH18, PCDH19, PCK1,
PCLAF, PCP2, PCSK1N, PCSK5, PCSK6, PDCD1LG2, PDE1A, PDE5A, PDGFB, PDLIM4, PDZD2, PDZK1, PDZK1IP1, PDZK1P1, PDZRN4, PEBP4, PECAM1, PELI2, PGM2L1, PGM5, PHEX, PIEZO2, PIF1, PIGR, PIK3AP1,
PIMREG, PIP, PIRT, PIWIL2, PIWIL4, PKD1L1, PKD2L1, PKDCC, PKHD1, PKLR, PKMYT1, PLA1A, PLA2G4C, PLA2G7, PLAAT5, PLCB2, PLCD4, PLCL1, PLCXD3, PLEKHS1, PLIN1, PLK1, PLK4, PLPPR4, PLXNA3,
PLXNA4, PLXNB3, POC1A, POLA2, POLE, POLE2, POLQ, POLR2M, POPDC2, PPP1R14D, PPP1R3C, PPP1R3G, PRC1, PRDM12, PRDM13, PRG4, PRIM1, PRLR, PRR11, PRR15, PRR15L, PRRT4, PRSS1, PRSS2, PRSS3,
PRSS3P2, PSAPL1, PSG1, PSG3, PSG4, PSG6, PSG7, PSG8, PSG9, PSMC3IP, PTCD1, PTGDS, PTGS1, PTH2R, PTPN22, PTPRB, PTPRC, PTPRR, PTTG1, PTTG2, PTTG3P, PYHIN1, R3HDML, RAB39A, RACGAP1,
RAD21L1, RAD51, RAD51AP1, RAD54L, RADIL, RADX, RAMAC, RAMACL, RAMP3, RAPSN, RARRES1, RASA4, RASA4B, RASD1, RASD2, RASGRP2, RASGRP3, RASL11A, RASL12, RASSF10, RASSF4, RBL1, RBP4, RCAN2, RDH16,
RECQL4, RERG, RFC3, RFC5, RFLNB, RFX6, RGL1, RGS11, RGS5, RHBDL2, RHCG, RIBC2, RLN1, RLN2, RMI1, RMI2, RNASEH2A, RND1, RNF128, RNF152, RNF180, RNF182, RNF212, ROR2, ROS1,
RP1, RP1L1, RPGRIP1, RPH3A, RPS6KA2, RRH, RRM2, RSAD2, RTKN2, RTL8A, RTL8B, RTL8C, RTN4RL1, RUFY4, RUMY1, RUMY2, RUMY3, RUMY4, RXFP4, S100A14, S100A5, S100A9, S1PR1, SACK1D, SAMD14,
SAMD9L, SAMSN1, SARDH, SASS6, SATB1, SBSPON, SCARF1, SCEL, SCGN, SCIN, SCN3A, SCN4B, SCNN1G, SCUBE2, SDCBP2, SDS, SEC16B, SELE, SELENBP1, SELENOP, SELL, SEMA3G, SEPTIN12, SEPTIN4, SERPINA1,
SERPINA3, SERPINA5, SERPINB11, SERPINB3, SERPINB4, SERPINB7, SERPINE1, SERPINE3, SEZ6L2, SFTPD, SGCA, SGK1, SGO1, SGO2, SH2D2A, SHC2, SHC4, SHCBP1, SHISAL1, SHISAL2B, SIDT1, SIGLEC1, SIGLEC24P, SIGLECL1, SIRPB1,
SIRPG, SIX3, SKA1, SKA3, SKAP1, SLA, SLC13A5, SLC14A1, SLC15A2, SLC17A4, SLC17A8, SLC24A3, SLC25A19, SLC26A9, SLC28A1, SLC2A14, SLC2A3, SLC35F1, SLC38A11, SLC40A1, SLC44A4, SLC44A5, SLC4A5, SLC4A8, SLC4A9,
SLC51B, SLC5A1, SLC5A10, SLC5A2, SLC5A9, SLC6A12, SLC6A14, SLC6A3, SLC6A4, SLC7A8, SLC9A4, SLCO1A2, SLCO1B1, SLCO1B3, SLCO1B7, SLCO1C1, SLCO2B1, SLIT1, SLIT2, SLPI, SMC1B, SMC2, SMIM1, SMIM10, SMIM10L2A,
SMIM10L2B, SMIM36, SMLR1, SMOC1, SMPX, SNAI2, SNCAIP, SOWAHB, SOX18, SOX30, SP7, SPAAR, SPACDR, SPAG5, SPARC, SPATA21, SPC24, SPC25, SPEG, SPINK13, SPINT1, SPNS2, SPNS3, SPOCK1, SPRY3,
SPTLC3, SPTSSB, SRPX2, ST14, ST8SIA6, STAB1, STAC2, STC1, STIL, STING1, STK32A, STUM, STX19, SUCNR1, SULT1B1, SULT1C2, SUSD2, SUSD4, SUV39H1, SYCP3, SYNDIG1, SYP, SYT13, SYT6, SYTL2,
TAC3, TAF9B, TAFA1, TAPBPL, TAT, TC2N, TCAF2, TCAF2C, TCEAL8, TCF19, TCF24, TDRD6, TEDC2, TEKT5, TERT, TEX15, TF, TFEC, TFF1, TG, TGFB2, TGFBI, TGM2, THBS2, TICRR,
TIMELESS, TIMP3, TIPE3, TIPIN, TK1, TLCD3B, TLDC2, TLR4, TLR5, TM4SF20, TM4SF4, TM4SF5, TMC4, TMCC3, TMEFF2, TMEM140, TMEM154, TMEM163, TMEM178A, TMEM191B, TMEM191C, TMEM215, TMEM229B, TMEM236, TMEM239,
TMEM26, TMEM45A, TMEM47, TMEM54, TMEM61, TMEM86A, TMEM8B, TMEM95, TMPRSS4, TNC, TNFAIP6, TNFRSF14, TNFRSF9, TNFSF10, TNFSF11, TNFSF14, TNFSF15, TNNC2, TNNI3K, TNS1, TNXA, TNXB, TOP2A, TOX, TP53INP2,
TP63, TPPP3, TPTE, TPTE2, TPX2, TRAIP, TRIM50, TRIP13, TRMT9B, TRO, TROAP, TRPA1, TRPM8, TSC22D3, TSPAN1, TSPAN11, TSPAN2, TSPAN7, TSPAN8, TSPOAP1, TSTD1, TTC39A, TTK, TTLL6, TTPA,
TUBA1B, TUBAL3, TULP2, TXNDC2, TXNIP, TYMP, TYMS, UBA7, UBD, UBE2C, UBE2QL1, UBE2T, UGT1A1, UGT1A10, UGT1A7, UGT1A8, UGT1A9, UGT2A3, UGT2B10, UGT2B11, UGT2B15, UGT2B17, UGT2B28, UGT2B4, UGT2B7,
UHRF1, UNC13A, UNC13C, UNC5CL, UPK1A, UPK3B, USH1C, VAMP5, VCAM1, VIL1, VILL, VNN1, VSNL1, VSTM2L, VSTM4, VTCN1, VWA5A, WASF3, WDHD1, WDR62, WDR76, WEE2, WFIKKN1, WIPI1, WNT4,
WNT5B, WNT6, WNT9B, XDH, XRCC2, XRCC3, ZAR1, ZBTB7C, ZDHHC11, ZDHHC11B, ZEB2, ZFP92, ZFR2, ZGRF1, ZMAT1, ZMYND10, ZNF296, ZNF367, ZNF385B, ZNF790, ZWILCH, ZWINT
